Organism: Mus musculus
Source: miEAA, miRWalk GO mature

microRNAs (9):
mmu-let-7e, mmu-let-7e-5p, mmu-miR-124-3p, mmu-miR-149-5p, mmu-miR-15a-5p, mmu-miR-223-3p, mmu-miR-340-5p, mmu-miR-34b-5p, mmu-miR-425-5p

microRNA set: GO0032728 positive regulation of interferon beta production
